Resting microglial cell, Hippocampus
Homo sapiens, CellMarker 2.0

Papers: Transcriptomic analysis to identify genes associated with selective hippocampal vulnerability in Alzheimer's disease. Nature communications 2021 (PMID 33875655)
Tissue: Hippocampus
Condition: normal

Marker genes (1):
- AIF1 (allograft inflammatory factor 1): reported as IBA1; experiment (PMID 33875655)
